Proechimys guyannensis: curated Gene Ontology annotations
Source: UniProt-GOA
Evidence codes: ISS sequence or structural similarity

mitochondrial inner membrane (cellular component, GO:0005743)
- MT-CYB (Cytochrome b): located in, ISS
